GO term: putrescine metabolic process
Species: Sus scrofa
Database: Gene Ontology annotations
Description: The chemical reactions and pathways involving putrescine, 1,4-diaminobutane; putrescine can be formed by decarboxylation of ornithine and is the metabolic precursor of spermidine and spermine.
Identifier: GO:0009445
Synonyms: putrescine metabolism
Parent terms: is a polyamine metabolic process
Child terms with annotated genes: putrescine biosynthetic process (3); putrescine catabolic process (2)
Aspect: biological process
Evidence codes: IEA electronic annotation; IMP mutant phenotype; ISS sequence or structural similarity

Genes annotated directly (1):
- AOC1 (amine oxidase copper containing 1): involved in, IMP PMID:8144586; ISS; IEA

Further genes annotated to more specific terms (4):
SAT1, LOC100520618, PAOX, AZIN2
